# Lid2 complex

Organism: Nakaseomyces glabratus CBS 138
Source: Gene Ontology annotations
Aspect: cellular component
Evidence codes: IEA electronic annotation

A protein complex involved in regulation of chromatin remodeling. In Schizosaccharomyces the complex contains Lid2, Ash2, Jmj3, Snt2, and Sdc1.

Genes annotated directly (1):
- BRE2 (Bre2p): part of, IEA

Identifier: GO:0048189
Parent terms: is a nuclear protein-containing complex
